supracervical bristle
Drosophila melanogaster, FlyBase phenotype annotations (phenotypic class, or the anatomical structure affected)

Small bristle of the posterior head, located just above the neck (Eichler et al., 2024). There are around 18-20 of these on each side, arranged in a dense cluster (Eichler et al., 2024).

Identifier: FBbt:00004120
Synonyms: occipital bristle; occipital seta; Su bristle
Parent terms: is a adult head bristle; is a microchaeta; part of occiput

Genes whose perturbation gives this phenotype (3):
- lab (labial): lab<4> (somatic clone) PMID:22824425
- Abd-B (Abdominal B): Abd-B<iab7-SGA>
- Dfd (Deformed): Dfd<16> (somatic clone) PMID:22824425
